Organism: Mus musculus
Source: RegNetwork

Targets (9):
- Kat5 (K(lysine) acetyltransferase 5)
- Kat6a (K(lysine) acetyltransferase 6A)
- Kat6b (K(lysine) acetyltransferase 6B)
- Mapk1 (mitogen-activated protein kinase 1)
- Mapk3 (mitogen-activated protein kinase 3)
- Omp (olfactory marker protein)
- Pth1r (parathyroid hormone 1 receptor)
- Sh3gl1 (SH3-domain GRB2-like 1)
- Sin3a (SIN3 transcription regulator family member A)

Regulator: Etv6 (ets variant 6)
